Gene set: Cholesteatoma
Species: Homo sapiens
Database: Enrichr library PheWeb 2019
Set type: genes mapped to variants associated with a trait
Resource: http://pheweb.sph.umich.edu/

Genes (16):
CES1, CNTN5, COL4A2, CPM, EDN3, EGLN3, GRHL2, KAZN, PRCP, RFPL4B, SLC22A10, SLC22A25, SLC39A10, TRIB1, TSPAN9, UPK3B
